# Pan-macrophage, Lung

Organism: Mus musculus
Source: CellMarker 2.0
Tissue: Lung
Condition: normal

Marker genes (1):
- Cd68 (CD68 antigen): experiment (PMID 30872492)

Papers: Two distinct interstitial macrophage populations coexist across tissues in specific subtissular niches. Science (New York, N.Y.) 2019 (PMID 30872492)
